Organism: Drosophila melanogaster
Source: FlyEnrichr library GO Biological Process GeneRIF
Set type: genes linked to the term through PubMed papers that mention both

Genes (9):
- how (held out wings)
- Rac1 (Rac1)
- Klp10A (Kinesin-like protein at 10A)
- shg (shotgun)
- 39019
- CycA (Cyclin A)
- chb (chromosome bows)
- baz (bazooka)
- par-1 (par-1)

Gene set: male germ-line stem cell asymmetric division (GO:0048133)
